Disease: villous adenoma
Species: Homo sapiens
Database: Rat Genome Database disease ontology annotations
Description: An adenoma that is located in the colon and other places in the gastrointestinal tract and sometimes in other parts of the body.
Identifier: DOID:0050869
Synonyms: villous adenomas
Parent terms: is a adenoma
Evidence codes: IAGP association of genotype and phenotype

Genes annotated directly (1):
- RNF43 (ring finger protein 43): IAGP PMID:24512911
